# pdhR KO iModulon

Organism: Escherichia coli K-12 MG1655
Source: iModulonDB, dataset precise815
Method: independent component analysis of an RNA expression compendium
Expression variance explained: 0.05%

Member genes:
- pdhR (b0113): DNA-binding transcriptional dual regulator PdhR [Transcription]

Category: Carbon Metabolism
